Organism: Rattus norvegicus
Source: Gene Ontology annotations
Aspect: molecular function
Evidence codes: ISO sequence orthology

Genes annotated directly (1):
- Aurkb (aurora kinase B): enables, ISO

GO term: histone H1-4S27 kinase activity
Catalysis of the reaction: histone H1-4-serine (position 187) + ATP = histone H1-4-phosphoserine (position 187) + ADP.
Identifier: GO:0140197
Parent terms: is a protein serine/threonine kinase activity; is a histone H1 kinase activity
